Transcription factor: MXD3 (MAX dimerization protein 3)
Species: Homo sapiens
Database: ChEA3 tissue library, heart
Content: genes co-expressed with the factor in samples of this tissue

Co-expressed genes (300):
PTCD1 SETD6 CAMLG A1BG UQCC3 CTRL MGMT CTD-2192J16.22 ZNF428 RPLP1 RPS28 SYCE1L EED SLC19A1 EGFL8 RPS19 RAD9A CSTB NUDT17 NKAIN4 RPL36A RPS14 GRIN3B RSPO2 TRMT112
CENPW DEGS2 SH2D7 RPS23 PRICKLE4 RPL37A NSUN5P2 RPS27A P2RY11 EME1 MTATP8P1 RSPH9 CAPN12 CCDC74BP1 RP11-290O12.1 ATP6V1C2 NACA4P HOXA13 RP11-468E2.2 GS1-393G12.13 AC009245.3 RP11-758I14.3 MRPL48 POU5F1B TPM4P1
CLDN10 SNRPF FOXP3 RP11-341N2.5 B3GNT4 PABPC3 MED15P9 RNASEK-C17orf49 RPL23AP57 PITX1 TBCA MMACHC TTC22 FOXQ1 CIMIP2A RPL35A TFAP2A CNTD1 CXCL14 CMTM7 FSCN3 BRF2 RPL23AP61 RPL34 C1orf56
DDTL B3GAT2 S100Z CLUL1 GTF2IRD1P1 CRH RPL31P11 HPCA RP11-356M20.2 CASKIN1 RPL38 ARHGAP33 NEUROD1 POLR2E SLC36A4 GS1-309P15.4 RPL10AP6 DOC2A AP000568.2 RP11-312J18.5 RPL12P13 GPR37L1 CLDN22 RPS2P7 EIF5AL1
NOG APOC1P1 CATSPERH KRAS ATP12A SLC30A8 RPL23AP31 ZBED2 CLEC1B LRRC75A CST4 KMO CCDC152 EGFL6 P2RX5-TAX1BP3 DLX5 SNRPB2 RPL17-C18orf32 ARHGEF39 SELENOH GATC RPL23AP38 AGBL5 RPL31 PLD4
HPGD RP11-350G24.2 LRTOMT PPP2R2B XAGE2 CABP7 PROSER2 SUPT3H RPL21P134 NAP1L1P3 S100A14 RPS21 DEFA6 DMRTA2 ERN2 LDLRAD2 RPS2P55 CENATAC KCNMB4 DAQB-143M3.10 NME6 KLLN GPR83 RPS27L GLCCI1
GPR87 SNX22 PTRHD1 C21orf58 PDZD7 PSMB2 RP1-296G17.3 NECTIN4 HMGN1P38 RPL37 SST RP11-112J1.1 RPL41 DPF2 SRP14 PSMC1P10 TXNDC17 RP11-529J17.3 PFDN4 RP4-583P15.15 GSTA3 RP11-179A10.2 RP1-292B18.1 SEM1 DMRT1
RPS3 RP5-928E24.4 FIMP1 DRC12 DLX6 TMEM92 PDGFA CEP41 COMMD6 RPA3 PRAC1 TVP23A DPP10 SLIRP NEUROD2 HMGB1P5 BLOC1S4 FAM133DP EPSTI1 GCC1 MVK UBA52 ARHGAP8 TSEN34 AMZ2P1
FGF23 RPL36 AP4M1 SNRPG ANAPC11 FMC1 UNC93A DPPA3 WIPI2 NUCKS1P1 SPAG8 TMA7 RP11-38O23.4 C5orf63 AL928654.7 XXBAC-BCX105D18.9 RPL27A GGACT MAGEA3 RYBP PET100 RPSAP48 STAP2 RPS26 BEX5
RP11-561B11.2 YRDC XCL1 CTB-96E2.2 CTSE GPR62 RNF39 CALML4 OXGR1 CETN3 FAM161A RUMY4 TMEM200B ERICH1 TWIST1 SGO2 NSUN5 WNT16 NDC80 RBIS BRICD5 RP11-367E12.4 GATA3 NSA2 PPT2-EGFL8
PCDHA5 ASF1B KIF18B TOMM20L ARID3A CALY KCNAB3 RP11-804M7.1 NR1I3 SLC25A48 PRRG3 EIF2S2P3 TNFRSF9 TMEM79 RP1-190J20.2 HOXD11 PCMTD1P7 MRPL52 CLCN2 RP11-366M4.1 PCDHA12 CCN6 TMEM223 SDR16C5 C12orf76
HERPUD2 TMEM229A PAGE4 RPS29 CTD-2062F14.2 RPL13AP17 REXO1L1P CELF4 S1PR5 NEK2 INPP5F NPC2 RPS6P22 SVBP SYCP3 PIN4 PPP6C SDCCAG8 PHYKPL EFCAB11 TPSG1 POP5 ECEL1P2 TMA16 SWSAP1
